Relations of Homo sapiens KLF7 in MSigDB transcription factor motif sets, through Pathway Commons

KLF7 has its expression controlled by BPTF; CEBPG; DBP; ESRRA; FOXA1; FOXI1; FOXJ1; FOXO4; LEF1; LHX3; MECOM; MEIS1; MYOG; NF1; NKX2-1; NR1H4; PAX4; SMAD3; SMAD4; SP1; SRY; YY1; ZEB1; ZNF384.